# Basaloid follicular hamartoma

Organism: Homo sapiens
Source: Enrichr library Rare Diseases AutoRIF ARCHS4 Predictions
Set type: genes associated with a disease
Resource: https://amp.pharm.mssm.edu/geneshot/

Genes (200):
ANXA8, EFNB1, NECTIN1, BCAR1, MYO1B, MDFI, DUSP7, ITGB1, SLC7A1, F3, LAMC2, NFE2L1, FBLIM1, LRRC8A, LMNB2, SDC1, CAPN1, LIMA1, ALS2CL, CAPN2, FSCN1, LAMA3, EFNB2, IRS1, GPC1,
TNS4, MPRIP, FADS2, PXDN, LAD1, CTNNA1, KLF5, NDST1, LGALS7, FGFBP1, FZD6, AP3D1, BCAR3, PTPRF, IFFO2, CHST3, GALNT2, PKM, MICALL1, KRT5, YAP1, KCTD11, CCN1, KRT14, KRT16,
NIBAN2, IRF6, HDGF, LAMB3, AMOTL1, LRRC59, PKP3, ARHGEF5, ADAM15, GJB3, ANKRD52, NXN, RAB11FIP5, ITGA2, KRT6A, DSG2, UBA1, PLCB3, KRT17, ITGA6, GJB4, JUP, SH2D5, FRMD6, CAVIN1,
GNG12, TP63, EPHA2, TUBB6, ABL1, EXT1, GPR87, GNA11, CNOT12, TEAD1, CALML3, NACC1, CBLC, FLNA, CDC42EP1, RRBP1, IL20RB, TLCD3A, DAB2IP, LYPD3, NT5E, HAS3, SERINC2, CERS3, TMEM184B,
S100A16, CD151, TEAD2, APP, ITGA3, PSMD3, KIRREL1, SH3PXD2B, FLNB, COL17A1, PTHLH, KLK5, GJB5, GANAB, ZC3H7B, PTGFRN, IQGAP3, SH3PXD2A, SERPINB5, COL7A1, DSG3, TNFRSF12A, DSP, ACTN1, MARVELD1,
DSC3, TPM4, TINAGL1, RAD23B, SMTN, PKP1, CDC42BPB, CDH3, AHNAK2, EHD2, PTK7, RARG, GJB2, SHC1, HDLBP, EPHB4, NOTCH3, HR, ADGRF4, PLXNA1, PERP, ZDHHC5, MYO1C, ANXA8L1, SACK1H,
KRT75, MYOF, EXT2, AJUBA, FAT2, LAMC1, CLTB, PNLIPRP3, CPA4, SH3BP4, BNC1, LUZP1, MRC2, ITGB4, S100A14, CLCA2, TRIM29, DMKN, FERMT1, EIF4G1, TRIP6, CAV1, PTBP1, RANGAP1, CCND1,
SNX33, KRT6B, MLEC, B4GALT2, FKBP10, GIPC1, ICMT, LMNA, SFN, SEC61A1, SELENON, SACK1G, SERPINH1, PTPN14, SEMA3F, CEP170B, ACTN4, OSMR, FZD2, DAG1, COL16A1, SEPTIN10, CTNND1, ITPR3, PTPRK
